Transcription factor: FOSL2 (FOS like 2, AP-1 transcription factor subunit)
Species: Homo sapiens
Database: ChEA3 tissue library, hematopoietic
Content: genes co-expressed with the factor in samples of this tissue

Co-expressed genes (300):
MCL1, FMNL1, MIDN, FBRS, PER1, ELF4, JUNB, ZC3H12A, PFKFB3, MEF2D, CSRNP1, VIM, PLEKHM2, PPP1R15A, ZFP36, PIM3, BTG1, KLF13, ARL8A, TP53INP2, SPI1, CHMP4B, PNPLA2, CHPF2, STX11,
EFHD2, RELT, SUN2, MYADM, RARA, KLF6, NPEPL1, VSIR, MAPKAPK2, TGOLN2, RNF166, RIN3, IRS2, HLA-B, ZYX, GAS7, ANAPC2, FURIN, GABARAPL1, H1-10, TNFAIP3, APLP2, FLNA, BCL3, CSNK1D,
MAPK8IP3, PTGER4, SBNO2, LTB4R2, SF1, AHNAK, RAB5C, TMEM170B, GRK2, LENG8, ANXA1, ITGB2, BHLHE40, PREX1, CLASRP, RP3-431A14.4, MAN2B1, METRNL, MYO15B, JUND, CIC, PTP4A1, TRIB1, IFFO2, INPPL1,
ARHGAP4, FOSB, OSBPL5, SLC75A1, AC093162.5, BCL6, BRD2, ADAM8, RALGDS, ABHD17A, GMIP, LRCH4, TLR2, ARHGEF1, HDAC10, THEMIS2, TMEM259, IER2, KCNAB2, HLA-C, FUT4, DUSP1, ARRB2, ATXN1L, MYO9B,
AP5B1, ITPRID2, CCNL1, LMNA, CLCN7, ATXN7L3, GNA15, SRGN, HNRNPL, SLC6A6, PDCD1, SRRM2, ARHGAP45, KDM2A, REXO1, NBEAL2, MBD6, UBALD1, GRN, SSH3, KDM6B, HOMER3, ADGRE5, AHR, HLA-A,
STAC3, RAB35, ACAP3, APOBR, LYZ, DDX39B, EMILIN2, TBC1D9B, PLEKHO2, PHF1, ACADVL, NFIL3, TREM1, DENND3, OS9, SH3BP1, MAFK, JUN, RELA, GRINA, PLPPR2, EHD1, CYTH1, RP11-958N24.1, PKD1P1,
MXD1, ARID5A, DCAF15, ARHGDIA, RP11-488L18.4, CICP14, RP11-1212A22.1, SERTAD2, SPATA2L, KLF2, PLXNB2, CEBPB, MAP7D1, CCDC88B, GAA, NCOR2, HLX, CH507-42P11.8, DGKZ, KLF4, CTSZ, TLR4, DLG4, WASH5P, RP1-229K20.5,
CSGALNACT2, LAMP1, MID1IP1, CARD19, RAB44, SGK1, PBX2, MYO1F, TCIRG1, ETS2, UBC, SIRPA, MAN2C1, MYH9, CYBA, TPT1, FRAT1, ERF, MYO1G, PPAN-P2RY11, PRMT2IP, CBX4, RP5-966M1.6, GNAI2, ASTL,
NFKBIA, KMT2D, ZNF598, LAPTM5, ZNF316, OGFR, ATG16L2, ULK1, KCNQ1, MARK2, TPP1, MAFB, MAPK7, ACSL1, TEPSIN, STIMATE-MUSTN1, LMF2, LIMD2, USF2, PPTC7, MAFG, KIFC2, CARD9, PLCB2, DOCK2,
PELI1, ZDHHC20, AC006946.12, CTSD, MXD4, KDM5C, OTUD1, EMB, TAMALIN, NDRG1, ATF3, TYK2, ZBTB7B, RNF19B, MBOAT7, NR4A3, RASGRP2, SRSF5, PPP1R15B, RAPGEF1, SOCS3, PPP1R12C, NFKBIZ, WDR45B, WAS,
DDX3X, DMXL2, ARHGEF2, UBAP1, G0S2, ARHGAP33, NEU4, AKT1, PITPNM1, RFX8, OSM, TGFB1, RGCC, DLST, GAL3ST2, TNRC18, ADGRA2, IRF2BP2, PLK3, IL10RA, PIK3R1, CFD, RAP1GAP2, ARAP1, GNA13,
PIWIL4, GRK6, ITM2B, PURB, CSF3R, CSNK1G2, CHD3, CD93, SH3BP2, AIFM3, IMPDH1, ANKRD13D, PPP1R9B, ITGAM, HNRNPUL1, MACROH2A1, EIF4H, CXCL8, AKIRIN2, CITED2, FZR1, RALY, ESYT2, CSTA, PARP10
